GO term: regulation of programmed cell death
Species: Danio rerio
Database: Gene Ontology annotations
Description: Any process that modulates the frequency, rate or extent of programmed cell death, cell death resulting from activation of endogenous cellular processes.
Identifier: GO:0043067
Parent terms: is a regulation of cellular process
Regulates: regulates programmed cell death
Child terms with annotated genes: regulation of apoptotic process (284); positive regulation of programmed cell death (64); negative regulation of programmed cell death (143); regulation of retinal cell programmed cell death (2); regulation of programmed necrotic cell death (3); regulation of ferroptosis (5); regulation of autophagic cell death (1)
Aspect: biological process
Evidence codes: IDA direct assay; IEA electronic annotation

Genes annotated directly (4):
- aifm2 (AIF family member 2, ferroptosis suppressor): involved in, IEA
- caspb (caspase b): involved in, IDA (positively regulates pyroptotic inflammatory response) PMID:31852739
- nlrp3 (NLR family pyrin domain containing 3): involved in, IDA (positively regulates pyroptotic inflammatory response) PMID:31852739
- slc7a11 (solute carrier family 7 member 11): involved in, IEA

Further genes annotated to more specific terms (296):
lrrc14b, si:ch211-222l21.1, gdnfa, ngfa, pimr140, phlda2, kctd13, arel1, atg7, supv3l1, erbb4a, pimr124, npm1a, slka, gbp4, si:dkey-112g5.3, tnfb, rnf34a, gsk3bb, cradd, ptmaa, cryabb, htra2-7, gbp3, casp22,
trim69, ciapin1, egln1b, pimr167, pimr141, park7, ahctf1, bnip3, pimr81, dlg5a, casp17, map3k10, bcl2l16, hdr, atf5b, thoc1, tulp1b, htra2-15, mapk7, cbln5, badb, tfap2a, mdm4, pimr157, gper1,
dstyk, dapk2a, scrib, stat1b, ntf4, pea15, src, tp63, diablob, pimr67, pimr65, card14, si:ch211-218c6.8, c1ql4l, ntrk3a, pimr66, fadd, ets1, triap1, naa35, traf2a, sphk1, chd8, si:dkey-93l1.6, nck1b,
msx1b, hnrpkl, pimr154, nlrb5, spast, yju2, spata2, atm, ube2z, fas, pim3, crx, casp20, kdm5c, plekhn1, hgfa, apex1, tp53, xrcc5, cdk10, si:dkey-10c21.1, sf3b1, mettl3, pimr175, si:ch211-284o19.8,
tnfaip8l3, traf2b, usp42, casp9, agap2, tnfrsfa, oma1, gramd4b, erbb3a, rnf34b, tgm2l, chuk, atf4a, tsc22d3, bcl2l10, acd, bag6l, tfpt, wtap, ogg1, mpv17l, bcl2b, pimr109, aifm1, nme5,
yaf2, vax2, htra1a, akt3b, rela, septin2, yap1, card11, anp32e, tp53bp2b, clu, topbp1, card9, pimr158, si:ch211-158d24.4, aurkb, heatr1, tpt1, ptmab, mtdhb, glra4a, si:ch73-40a2.1, sh3rf1, cpeb4a, nod1,
smc5, vax1, pimr68, tnfaip8l1, snx13, bcor, si:dkey-84o3.7, kif14, traf1, capn3b, phf8, tmbim6, faim2b, si:dkey-1k23.3, abcc12, casp10, cd44b, si:dkey-265c15.9, fgf3, nck1a, adprs, tiprl, jmy, toporsa, anp32b,
tnfaip8l2b, rhoab, si:rp71-1c10.7, npm1b, prdm9, htra4, rnf2, pim2, egln3, ppp1r13bb, sirt2, slc39a7, apaf1, si:dkey-29h14.10, nup62l, pimr156, pimr100, brca2, cntf, usp36, pimr117, atg5, si:ch73-383l1.1, birc2, htra2-10,
tnfrsf18, herpud1, tradd, nlrp3l, casp3b, dlg5b.1, hnrnpk, selenow2b, ntf3, bida, hyou1, grinab, tsc22d1, traf6, api5, anp32a, cflarb, cops5, tmbim1a, bnip4, rilpl1, ddb1, bcl2l13, ift88, si:ch211-108d22.2,
sigmar1, dedd2, ppm1kb, si:dkey-33c12.12, capn12, oxr1b, htra1b, caiap, psenen, perp, vstm2la, pimr142, hip1rb, si:dkey-118k5.3, snx7, bada, nlrp1, ddias, naa38, tulp1a, zranb3, tnfaip8l2a, gramd4a, birc7, lats2,
pcsk9, sphk2, fbxw7, cflara, birc6, ppp1r13ba, stk3, hm13, melk, pycard, slkb, bcl6aa, caspa, sh3rf2, nes, egln1a, traf5, syvn1, pimr211, gsk3ba, cep290, tmbim4, sart3, tgm5l, pimr151,
hip1, zmp:0000000896, si:ch211-66k16.27, tm7sf3, vstm2lb, boka, aldh7a1, faimb, ngfb, fbxo10, mdm2, abl1, lamtor5, bcl10, retreg1, pimr64, phip, phlda3, si:dkey-10b15.8, crlf1b, lsm7
